Compound: ZINC04494446
Species: Homo sapiens
Database: DSigDB
Evidence: kinase inhibitor profiling, Roche panel

Targets (3):
- IRAK1 (interleukin 1 receptor associated kinase 1): Ki 12.5893 nM
- DYRK1A (dual specificity tyrosine phosphorylation regulated kinase 1A): Ki 5.01187 nM
- DAPK3 (death associated protein kinase 3): Ki 7.94328 nM
